Organism: Rattus norvegicus
Source: Alliance of Genome Resources disease annotations
Evidence codes: IEA electronic annotation

Associated genes (1):
- Kcne3 (potassium voltage-gated channel subfamily E regulatory subunit 3): implicated via orthology, IEA based on KCNE3 (Hsa)

Disease: Brugada syndrome 6
A Brugada syndrome that has material basis in heterozygous mutation in the KCNE3 gene on chromosome 11q13.
Identifier: DOID:0110223
Synonyms: BRGDA6
Parent terms: is a Brugada syndrome
